Urethral cancer
Homo sapiens, Enrichr library Rare Diseases GeneRIF ARCHS4 Predictions

Set type: genes associated with a disease
Resource: https://www.ncbi.nlm.nih.gov/gene/about-generif

Genes (200):
TMEM63B, STAT3, KRT19, CAST, NHERF1, TMEM63A, TEP1, CXCL17, EML3, AQP3, MYO5B, KMT2B, CPT1A, BCL9L, LSR, PRSS22, CABIN1, TSPAN1, MLLT6, MBD6, FCGBP, KDM2A, CAPN9, ISY1-RAB43, SEPTIN9,
SH3GLB2, SACK1H, VWA1, CLDN7, MYH14, CNOT12, RBM47, EVPL, PCNX3, ABHD2, CTNND1, ARHGEF34P, JUP, ARHGEF16, IRF6, ZDHHC5, MUC5B, ACIN1, EEIG1, CYB561, INTS1, INF2, SERINC2, DNAH1, STAT6,
FBRS, RXRA, TMEM259, ARHGEF37, NUMA1, GRK2, MARK2, ATP8B1, CANT1, LAD1, MGAT4B, C9orf152, NHSL3, BLTP2, CERS2, APH1A, MVP, SMARCD2, VILL, SRCAP, PIEZO1, SYVN1, TMBIM1, ZSWIM8, PPP6R1,
RAB5B, ELMO3, KLF5, ADAR, INPPL1, LRP10, UPF1, CORO1B, AC069513.1, FAM120A, GALNT3, MST1R, RAI1, RAB1B, PLEKHS1, STARD10, MLPH, GAK, MAP3K11, GNB2, MSMB, F11R, CAPN1, TMC4, RBCK1,
RRBP1, SLC38A10, ZMIZ2, ANO9, P4HB, PKP3, PPP1R16A, MUC20, LENG8, WDTC1, TGOLN2, AKT1, CLDN4, RUSF1, SLC9A1, ARHGEF5, ENGASE, RAB25, DNM2, PLXNB2, FXYD3, RGL2, RHPN1, TAOK2, NBEAL2,
CDH1, BAIAP2L1, PGAP6, PACSIN2, EPN3, B3GNT3, ERGIC1, MOGS, PRR15L, KHNYN, LRP5, PKD1P1, TACSTD2, SACK1E, TRIM25, SCNN1A, ADAM15, AGPAT3, EPS8L2, BICDL2, TMEM127, PARP10, ATP2A3, ELF3, CEP170B,
MYO15B, FUT3, LLGL2, ST14, SLC22A23, EHF, C1orf116, CLDN3, SLC9A3, NOP9, SBNO2, TMEM94, VIPR1, PRSS8, CDC42BPG, ALS2CL, SEC16A, FOXA1, SCNN1B, GRHL2, ATP2C2, CAPN8, CGN, FURIN, ITPR3,
TJP3, SLC12A7, ERBB3, SLC44A4, TMPRSS2, SSH3, SPINT1, ESRP2, MYO5C, SRRM2, TNFRSF14, ST6GALNAC1, CTDSP1, TNRC18, MYO1D, HID1, ANXA11, ANAPC2, DHRS9, FAM3D, MINK1, SCAMP2, ARRDC1, AP1G2, XBP1
